Transcription factor: HDAC2 (histone deacetylase 2) (part 3 of 5)
Species: Homo sapiens
Database: TFLink, small- and large-scale evidence

Targets, continued:
RNPS1, BCL2, DDX28, BMERB1, USP14, MRPL44, SCTR, POPDC3, GALNT5, LCAT, ATOH7, FBXO33, APCDD1, NPLOC4, SLC71A3P, DCAF15, DIP2C-AS1, TXNL1, SLC5A2, TNPO3, LST1, SRP19, THEM4, CCDC170, CHERP,
SULT1C2, LTBR, ADAMTS1, ZNF20, ATP6V1B2, CACNB1, MLH1, AVPI1, TMSB15A, RPS27L, IL19, GEM, ZNF566, BCL2L2, CTHRC1, TMEM160, ABHD17B, EXOSC4, UPF2, AKT2, ATG2B, PHF23, WASHC2A, TOM1L2, HARBI1,
ZNF836, ROPN1B, IGLV9-49, DUOX1, ABHD4, ZMAT2, RORA, HECTD3, C8orf82, ELMO2, GNG8, CWC27, SMAD6, DYNLL1, PDGFRB, RIMS1, FZD5, METRN, SUSD2, H1-0, SLC16A12, UPF1, OSBPL11, USP19, NKAIN1,
ITGA5, DENR, GARNL3, STK32B, ALOX12, DPP8, GARS1, NEK7, PBLD, MDFI, CRB3, PGM2, SEC16B, PARP15, ZNF474, PALM2AKAP2, LRRTM3, ATP6V1B1, ARID4B, LPCAT1, SCLT1, DCHS1, CPSF7, IFT38, SH3KBP1,
FAM156A, PSD3, TMEM183A, OTUB1, MASP1, BPI, GLB1L, SPON2, SLC2A13, RGP1, RHOU, SLC19A2, PPT2, MATK, METRNL, MRPL24, C6orf136, CSTF2T, LRRIQ1, GLCE, PERP, GRHL3, LARP1B, MPC2, SCD5,
BCKDHB, IFI35, SMPD4, GPR157, BDNF, STARD7, NIF3L1, TTC39C, CFAP410, SAMD10, SVOPL, EMP2, METTL9, BTN2A2, FERMT3, PLLP, NFIA, ADCY9, PATL1, SPART, LBX1, ENPP1, ABHD1, ASPHD1, SPIN2A,
TNRC6A, CLIC6, TMEM98, PIAS4, BTBD8, DMAP1, FAM89A, NPHP1, ARMC7, HMGN3, ATG5, UBA6, AMIGO1, NCOA3, TXLNG, GARIN2, TNFRSF1A, GPX1, PRRT1B, SETD1B, CLPB, ARHGAP25, TRAM1L1, MRPS18B, GGA2,
LRRC25, POLR1C, CASK, CLMB, ZNF7, SGCE, ZNF746, EXTL3, ZNF224, ADAM15, PLEKHG2, HSF2BP, MXD1, JUN, WDR19, TMED6, TIPARP, NOG, GADD45B, FAM241A, MRPL37, IREB2, HGS, SZRD1, PIH1D2,
FGF5, ACTG1, SNAP29, ZNF615, ZNF461, HEBP2, RESP18, KIFBP, TPGS1, KCNN1, LCMT1, HPDL, MRTO4, GOSR1, SKAP2, VPS26C, SH3BP5L, ADGRA3, SCIN, NAA20, PLA2G4C, LMCD1, RNF214, MAFK, ERVMER34-1,
NRP1, GJC3, PPFIA1, GSK3B, TRIM62, SCGB3A2, MORC3, NAA25, ZNF367, NPFFR1, SLC10A2, TMEM250, PSMB1, RAB23, ZNF536, SFT2D3, EXD2, ZBTB1, LAPTM4A, COG8, TNFRSF10A, PEX2, FTCDNL1, KRT79, PCDH17,
C1orf210, ZNF28, TMEM177, PNP, GET1, FBXO11, CLCN4, ADGRA1, CFAP144, RFX1, SLC22A5, ZNG1E, TIMM22, PNMA8B, GNA13, BLCAP, SRRM5, ZMYND8, KIF27, AIDA, INSIG1, RGN, CNOT3, USP22, ALKBH3,
CAMTA2, EBF2, ARHGEF17, UBALD1, RNF183, NAA50, ZNF92, ATAD3B, SLC5A9, ZNF311, CCR5, COL20A1, MGLL, MAGOH, TMEM240, SH2D5, AGPAT3, NHP2, CHST4, TRIM35, RAPGEFL1, ZNF33B, HPGD, ABCA5, ZNF786,
ANKRD31, ADAMTS8, SPDL1, LRRC46, SEMA6B, MCUB, PRPF31, NDUFAF7, MKLN1, RPL21, NUP85, CTXND2, ZNF75A, TCAIM, MAOA, CD46, CFAP206, PRDM8, TRBV9, EGR3, TGFA, SYTL5, GALNT18, FOXJ3, CMTM2,
JUNB, TMEM120B, KMT2B, PELI3, TAF3, MOGAT2, ACOT1, RTL8A, RPL37A, A2ML1, IER3IP1, VPS35, DIS3L, ACP2, MAF, TRO, TAS2R1, ERFL, SLC2A4RG, KCTD21, FBXO46, RPS21, RELCH, HOXB1, SLC25A32,
TRIM28, CCDC124, TSLIG3A, TEX26, KIF9, TNFRSF10C, SLC4A5, RABEP2, ACTL8, NUS1, TMEFF2, HACL2, NR2C2, DDX24, GRB14, KIF17, TCF7, GNAT2, MRPL45, H6PD, ORC6, HNRNPH3, SOX10, DCAF7, EMG1,
MGAT1, DDX51, PRXL2B, HEXIM1, KCNV1, ERCC6, COA7, NMUR1, SPAG9, RSAD2, KDM3A, ADAMTS10, TRAV13-2, GPR132, GP6, CASZ1, GK5, AKNA, SETD9, KHDRBS3, PPP6R1, LYSMD3, C9orf72, ST3GAL5, NYX,
PCBP2, SYNJ2BP-COX16, CPEB4, PRELID2, PLK2, NPRL2, TPPP3, SPAG8, TRIM14, RAD1, CCDC6, USP8, ZHX2, MRPS24, ANKRD45, MSL2, MICALL1, PKHD1L1, RIDA, HLA-DRB5, BLTP3B, MYO5B, SOSTDC1, SPRTN, VRK3,
ALDH1L1, BRICD5, PCCB, CHRNA9, NIPA2, EMC9, CBFA2T3, USP27X, DUS4L, C12orf57, DNAH5, SWI5, SLFN11, HSD17B4, NPPB, TPRA1, KIF5C, SELE, MRFAP1, ZNF569, FSCN2, SLC11A1, SYNPO2L, POLR3K, FUT6,
WDR64, PXK, PSMD3, ADAMTS2, ZNF852, ZNRF2, RPS4Y1, NAV1, FBXO27, UCK1, SMIM43, BRSK1, PEX19, ALS2, RAI14, FABP6, EPDR1, ARIH1, FGFRL1, VWA8, MYO5C, LIMCH1, ZNF771, FBXO38, SEC23IP,
METTL16, PVR, RARA, COMP, SLC67A1, DENND2C, ZDHHC20, LRRC52, ZP3, HES2, B4GALNT4, ZFYVE21, DCTN1, NUAK1, AP5M1, SCAND1, GPR61, RGMA, C12orf76, PHPT1, APRT, PAQR7, MAP7, CBX7, JMJD1C,
XKR7, BRCA1, ZC3HAV1L, ITGA10, ZKSCAN7, IFIT1, LRRC49, MVB12B, MLLT3, MS4A6A, RNF6, GTF2H4, SURF2, LRRC63, POLR1D, NCOA4, CTCFL, B3GLCT, MPP1, PIGX, ALDH3B2, CLUH, WDR77, EID2B, HLCS,
PRR5-ARHGAP8, THSD7B, DHRS7, SDR16C5, SPTLC2, NSMAF, SPIDR, COL18A1, CARMIL3, ZNF669, OVOL1, ARL16, SMOC2, CKAP5, ACTL6A, SHANK2, TBXA2R, IMPDH1, BTBD3, FAM133A, EDC4, SNX14, DNAJB2, ZNF561, UBE2N,
LONP2, FANCG, CAPN5, CASP7, INTS4, EVA1C, PAX6, MTNAP1, POGK, KLRC1, CPSF4L, TSPAN33, METTL25B, PRXL2A, STRIP2, DLL3, APLP2, E2F1, FBXW2, CCDC71L, ST3GAL4, PRKD3, NCKIPSD, NFKBIB, UFC1,
HNRNPH1, GALE, NAXD, RPAP1, GPI, NUP98, IL1RAP, TXNDC5, FAM135A, CAPN2, ZFAND4, JPH3, ZNF496, STARD4, RDH14, IQGAP2, CCDC140, UXT, LIN7A, MSANTD2, PADI4, EXOSC3, RETREG3, ADORA2B, ICAM1,
SPOCK3, RGS14, ZWINT, LAPTM5, GRAMD2B, MOSMO, ATP6V0B, BRF2, TWF2, UCHL5, ALX4, RABGGTB, GADD45G, SLC25A33, SBDS, TBC1D10A, L3HYPDH, LTBP1, CYRIB, ADCY8, BLOC1S5, HAPSTR1, POLK, NDUFC2, HECA,
MLXIPL, TFPI, NUMA1, PHLDB1, ITIH3, CDKN2A, RECQL5, APOLD1, ZNF532, CTDSP1, VIPR2, NOC3L, FYRD1, NARF, RBM19, BEND4, OPA3, FCHO1, LASP1, ADGRE3, SELENOO, ZBTB44, SORCS1, CAVIN1, CSNK2A1,
MEP1A, MUC2, ZFAND5, PHF3, CD22, PABPC5, ABR, MT1X, CCDC87, NOL4, RIMS4, ZNF850, TBL1X, LPAR1, LCOR, LYPD6, PSMB9, BLACE, POPDC2, PABPC4, KCNJ13, ARMCX5, CD52, EXOSC7, CHRNA2,
ELAPOR2, ZSCAN4, TRABD2B, PTGFRN, SPATA2, FAM117A, CCDC30, INPPL1, ZNF322, PPP1R15B, HELT, ARHGAP33, HRAS, MED18, PHLDB3, NEURL3, ZBTB14, BAHD1, SLC26A11, PIP4K2B, MYLIP, WDR35, MXD3, PGM5, SH3GL1,
CAD, GABRA3, TRMT13, SLC30A2, BMP2, TFAP2C, DPF3, ST3GAL2, RUNX3, EMILIN3, PCBD1, PFKM, RPL3, LRP5, MAP3K15, ERMARD, PDS5A, GCHFR, NELFB, KIFC3, YIPF1, CAPRIN2, STXBP5, NFATC4, ZNF221,
ZNF670-ZNF695, MEGF8, USP33, TOPORS, KLK1, CALR, LRGUK, LRRC9, ABCA8, AACS, LRRC38, C18orf32, NOBOX, CACNA1B, ZNF471, NHLRC3, RPH3A, TRAT1, CIBAR2, URB2, RAB17, ZSCAN23, AGPAT2, ZNF32, CIROZ,
CCDC167, NEUROD1, OSBPL1A, UQCC4, SIPA1L1, CACNA1H, PDZK1, PNRC2, NEK8, GOLGA1, THAP9, ALAD, EFCAB5, RAB5IF, ATF7-NPFF, POLR2J, ARHGEF7, PHYHD1, CPEB2, ZNF418, HLA-B, PRLHR, RBM7, CLEC14A, SACK1B,
MRPS33, ARIH2OS, SFXN4, HSPB8, TSPYL1, OIP5, ZNF513, NEIL1, ETS1, EPHB2, HIBCH, UBR4, CCDC121, SYNGAP1, TERB2, RIOK2, GPR153, CCDC92, BMP1, LMNB2, EOGT, RHBG, SENP3, TMEM132E, LYL1,
TUBB2A, NKTR, STX4, PALS2, ANAPC13, ELMOD3, YAF2, PICALM, SYTL2, PPP1R3C, ELP3, CD3G, PRR15L, LIAS, PDE4A, CFAP36, DHRS1, MECR, VEZT, RNF169, SNRPG, DLGAP4, PPID, PXDNL, C1orf53,
SPEF2, MS4A6E, BIVM-ERCC5, EPHA5, WWP1, TXNDC2, TMEM89, CFAP74, CD164, DCSTAMP, KCNJ3, SLF2, NTRK3, SERPINA9, KCNA3, GPANK1, PLXNC1, OSTF1, CYB5D2, UGT3A1, EIF2D, TTC27, RPS11, ZNF154, NAT14,
DUSP7, PARL, ZNF263, OTX1, KIF16B, TPRN, LIAT1, MAPKAP1, DST, MAST2, SLC2A2, VEGFB, PFKFB1, TMEM132A, H1-10, UBQLN2, ERAP2, MUSK, CSGALNACT2, CBY2, HACD3, VDAC3, MAPK9, EPO, GANC,
DBX2, TP73, AKAP9, ST8SIA6, MRPL10, LONRF1, MUSTN1, ADGRG1, SPATA1, ATP10D, C8B, SNAP47, SDHB, SLC26A7, ABHD14A-ACY1, CACNA2D1, HYAL2, SPRY1, EEFSEC, GFI1, ABHD6, MRPL58, DHCR24, TGIF2-RAB5IF, ASTN1,
DNAJA3, BRD10, GABPB1, TRBV6-1, DPH3, TMEM143, SERPINB8, DBI, PLEC, OR4K5, GAS1, TCEA3, KREMEN2, DGUOK, GHRL, LRRC8E, ZNF630, PRTG, PIGM, KPNA6, LPIN3, PCDHA2, FANCI, DRC4, NUDT12,
SLC60A1, SMC5, PRAC1, ITGA3, ALG3, RLN3, COMMD6, SLC12A6, CADPS, SOCS6, CAV1, ERICH6, ARMC3, DCAF11, ENKUR, LFNG, PLEKHG5, UGDH, NBEA, GALNT14, TTI1, HRH2, JOSD2, ATIC, ATP1A2,
TTC19, SLC2A1, UVSSA, EPHA8, PNPLA6, ABCA1, AZU1, KIF18B, MGAT5, SHISA3, HSPB2, SYNE1, TCIM, POFUT3, CALY, DRC11L, FHL2, PTGER2, NFU1, LYSMD1, SERPINA7, CCL16, MARCKSL1, KDSR, ANKDD1B,
MYO1E, PDK4, FTSJ1, MAGI2, CNOT12, LINC03042, TRAFD1, SULT1E1, SPATA4, BEST1, EIF3K, HS1BP3, EIF4E, PI4K2A, RPGRIP1, YWHAB, DCK, SLC51A, FN3K, ERF, SP6, ZNF595, TSLIG3C, PTPN4, PPP1R2,
DOCK4, ARMH1, MYO19, MSMP, SLC6A13, ZBTB41, SREK1, TMEM40, SMYD4, CFL1, TRAJ23, SPOCK1, SAMD3, BCCIP, SINHCAF, PTTG1, MCM8, ZNF710, FOXL2NB, NRK, NXPE3, TMEM229B, TMEM9, AZIN1, PLCL2,
ACKR2, CHLSN, ARL8A, LIPA, TNFAIP8, PRTFDC1, TNXB, CFAP300, AKT1, PPP1R18, C5orf24, ADAMTS17, ZNF585B, TLR4, FHIP2B, MAZ, NLE1, AGXT, OR10H3, SEC24B, ZNF205, UBE2V1, KCNC1, MMAA, JUND,
MGST1, GNG7, TCEA2, ADAMTS9, ELOF1, TNIK, ARL4D, GUCY1A1, NDUFB7, RNF123, MAPKBP1, PLXNA3, HK1, HDGF, HLX, PDCD10, ZNF665, SPOP, ERCC2, EBF3, MYSM1, KDM5A, DDX19B, RPS18, ZNF296,
LHFPL6, CLEC1A, VWA1, RPL36A, HPCAL4, AMACR, S100PBP, TRAPPC2L, NSUN5, P2RX4, RAD9B, SEC22C, MNMIP1, ABTB1, IFNAR2, ARID5B, PABPC1, IVL, NKAIN4, MAEA, ACTR3C, PACRG, COPE, PCYOX1L, ST7L,
R3HDML, SCLY, LLPH, UBE2H, BTF3L4, SIDT2, RPS12, ATP6V0C, PUS1, PIAS3, RPF1, ABRAXAS1, GBX2, ZNF19, GABPA, LIPE, SLC4A3, TADA1, CATSPER4, ATRNL1, NOL7, TBL3, SSR1, KNOP1, HNRNPDL,
SYT6, DTYMK, MT-ND3, CEP170B, FNBP4, PLEKHG1, MYOF, SPAAR, SUZ12, AMIGO3, LYRM7, THNSL1, WDR38, KIRREL3, HDAC11, TMEM245, ANKRD29, FUNDC2, KDF1, AXDND1, EVPLL, NUAK2, STOML2, PFKFB4, SLC35E4,
CYB561A3, ANKRD34B, ZNF605, MED17, IRF5, TTLL7, SNTG2, OR52A1, ZNF518B, RTN1, IL6R, CAV3, CCDC50, ACAD11, KCNJ8, SENP1, GLRX5, CLPTM1, CPA3, YME1L1, HIKESHI, R3HCC1L, NEUROG3, SEMA5B, TRBJ2-2P,
ZNF799, PSMG1, DPAGT1, MSX1, PNPLA3, PIK3CA, SURF6, PSME1, NUDT19, CCP110, STT3B, PPARA, IMPDH2, CRYM, ZIC4, BLTP2, SLA2, STBD1, MLLT6, PFKFB2, ZNF800, POGZ, PRSS22, NCKAP1L, NKIRAS2,
CYP2U1, MYO1A, CELA2A, GPR39, TSTD3P, IPO13, DGKZ, THAP6, RGPD8, ALOX5AP, F13A1, VWA5B2, BHLHE41, VRTN, ARRDC3, SERINC4, FBXO4, ABCC4, BCAN, DPYSL5, ZFPM1, NGFR, GDI2, NME1, CCL26,
PVALEF, IFNL1, CYCS, SCAP, TSNAX-DISC1, HYAL3, CFAP298, FSIP2, MCM6, DNAH9, GJB2, SLC7A1, RFX5, MORC4, ZNF609, FAM193A, HMG20B, FAM32A, RELA, HMGA2, DDX11, KCNJ12, SMG8, UBA52, SKOR1,
IFT70B, OTUD1, PGK2, NACAD, NPAS1, KDM1B, LBP, BASP1, ROR2, TRPV2, PRKAB1, ZNF407, PLS3, TBC1D25, ASAH2B, LINC02961, CDH1, TIMM29, SEC11C, GPR3, ARL2, UGGT1, CACNA1E, PRF1, TOP1MT,
BNIPL, PCSK6, STYK1, MDP1, DHX57, GNG2, CACNA1F, UBAP1L, PAX5, SDHAF3, PSD2, IRAK3, RALYL, CREB1, SUGCT, SPPL2B, MTX1, PPP2R1B, FBXO30, RHOH, OXGR1, RNF113A, MYH10, GZF1, PKD2L2,
ZNF114, ARHGAP11B, KLHDC7B, GUSB, PDP1, REEP6, PEX14, LRRC37A3, PRG2, HOATZ, ZMYND10, RPL17-C18orf32, FSCN1, PPP5C, BOLL, ZFHX4, H2BC9, ARHGDIA, FBRSL1, PSD, TAS1R1, NTAQ1, SLC45A3, HAND1, UBE3D,
LUC7L3, TTC33, PRKCQ, BPIFB2, CLDN6, CARD11, TJP3, CFAP210, ATP5MF, TTF2, CNOT4, PPM1D, REN, PAQR3, TEX15, R3HDM4, SLC35F5, DRC7, KCNJ11, COQ3, C11orf24, CENPF, GPR161, SPATA45, GSTA1,
SSTR5, GANAB, ZNF232, ZCCHC8, NUP58, RASIP1, HMGXB4, PCCA, PRPF18, AMBRA1, ENO4, VPS8, POLE2, CYP27A1, TPX2, C11orf71, SAFB, ATXN1, FAU, OCA2, STRN3, CHRND, ATAD2B, MYH9, UBE2U,
HDIP1, GCNT1, WRAP73, CLPS, MTX3, TSNAXIP1, SELENBP1, PDGFD, RBP5, DHRS7B, LBR, GNPTG, GDE1, BRSK2, LHX1, MEIKIN, PTGR3, POLA2, FARS2, CBLN3, LMBR1, KCNJ15, MRPL1, SPATS1, MED15,
ATP6V0A2, DLK1, POLG2, ADGRG2, CALB1, SLC35A2, TOP6BL, TTC17, NUBPL, RAB11FIP3, SPATA6L, TP53RK, SEL1L3, P2RY1, PPP1R14D, FAM20C, LTC4S, CYP4F8, MRPL51, FUT5, RPGR, LRRC69, WNT5B, AFM, BABAM2,
TMUB2, DPH5, RAB37, IQCN, BPGM, GTSF1L, PAQR5, AKR7A2, CNTRL, TGDS, OTUD7A, PHYH, RLN2, ZHX3, PRIM1, CTNNBIP1, NUMBL, ZNF575, SREBF1, TAFA3, PXMP2, TPST2, KIAA2013, GLUL, GRIN1,
ASPM, KLB, NAT8, COQ4, SCG2, RETSAT, ZNF780B, SNRPD2, PNMA6F, CCDC178, ITGB3, PLEKHH3, SAP30BP, SMCR8, COX7A2, GCC2, HS3ST3A1, PLPP6, WWC2, MT-CO3, GOLGB1, BCL10, GPR180, TMEM168, FAM174C,
DEFB104A, C10orf53, LRRC73, SAMD14, CPSF6, TPBG, TCP1, LOC112694756, ADHFE1, RAB13, KGD4, ZNF763, ZNF598, PTCHD1, ABCA2, ANKRA2, DLX2, PIK3CG, JMY, NTN1, ZZEF1, AVPR2, ACTN1, JPH4, IRX1,
SMIM10L2B, PCDHA13, ATOSB, CPA1, BID, NUCB1, DEFB136, HBEGF, TIGD7, NIM1K, CTDNEP1, WDR27, KCNRG, ARFIP2, ERICH5, ADAP2, ZC3H14, MX1, PAX2, NFX1, AVIL, STXBP1, MS4A3, GREM2, GLB1,
WDR75, TRIM39, NINL, FGF2, POLE4, SMPD3, FUBP3, BTBD2, KLHL3, GNA15, STOML1, NOL4L, MEGF10, LGMN, MMP17, ZNF385A, CCNA1, SGK3, NACA, CDPF1, RNFT1, NEK11, WNK2, GORASP2, DLX4,
POU6F1, SPINT1, CCDC152, PEX16, IL17RE, SPMAP2, FAM111B, MAPK8IP2, OR2I1, FER, FAM89B, PDE12, NUP155, ZNF695, DDX56, PRR35, TMCO1, MRPL39, MIGA2, CRYBG3, TLDC2, ODF2, VANGL2, TMBIM6, UQCRQ,
TRIM38, MRPL27, LSM5, ZKSCAN3, PRIM2, ZBTB22, RPP14, FAM237A, RBMX, CNKSR3, CAPN1, STK32C, CDC5L, CALB2, HPSE, GRIN2A, CCDC28A-AS1, RSPH6A, RPP38, EFHC1, SOS2, SLC39A10, ADAM10, HIP1, RSU1,
LAD1, PRKCD, NOL12, FAM110A, SLFN13, CTSA, SHQ1, TCN2, TMED7, RSPH9, MED31, BSDC1, BTN3A3, ITPKC, SPMIP4, DSCR4, SLC6A11, NABP1, AGXT2, SLC16A9, ZCCHC12, KLHL28, NECAP2, SAMD4B, IVD,
UGT2B7, KANTR, SACK1G, CRIPT, B4GALT1, GPR135, DLX1, SYNPO2, FBXW9, ANO1, TECR, CTDSPL2, SLF1, RIOK1, PHF13, SPEM3, ACOT11, USP6NL, TRAPPC2B, GNG12, LRBA, RIC3, FBXO42, TC2N, PLA2G12A,
UBE2QL1, SRPK2, DOK7, SPRR2A, EIF2B3, MIF, FMN1, FST, ZSCAN21, INO80E, ADD3, TAF4, LSM3, ZNF787, LYZ, SYNGR3, WIPI2, NUP37, TAPBPL, ZNF48, DUS1L, KIF25, NPM2, AQR, FGF18,
SERPINB7, KIF12, CXCL3, NIBAN1, WDR43, THOC1, ARSB, NANOG, TSPAN13, MAN1C1, LDLRAD4, GRIP2, CBX6, ANKRD10, TEKTL1, ZHX1, DGAT2, TRBV5-1, PAGR1, OXCT1, GGA3, ZSCAN30, CADPS2, ABCA4, BECN1,
NEK9, MMS19, KCNT1, MYEF2, JAKMIP2, UBASH3A, DNAJC13, PLIN3, NUP93, ARHGAP6, FAM171A1, CORO7-PAM16, SNAI1, PRSS36, SETD6, TPGS2, FAF1, FLOT1, LCLAT1, CNOT11, LHX4, EGFR, PKP2, LDHB, SORCS3,
CEP126, IL12B, MYB, ARHGEF26, ID1, PLPP4, LMTK3, BTBD16, UPF3B, ALKAL2, LRRC26, MACO1, PPM1A, VPS36, CCDC28B, PRR36, RNF44, PSMG2, DEDD, MBOAT7, EFR3A, DNAJC24, HTATIP2, TLCD5, IGFBP3,
TSPAN15, WDR5B, SPATA6, GNL1, ACAN, ATP5MF-PTCD1, UQCR11, ZSCAN25, RFK, RBM11, ENTPD7, EEF1AKMT4-ECE2, DRAM2, NUP107, NADK, MBP, SRSF5, RNF175, SOX15, YIPF3, TTK, PCSK9, STARD13, SLC35G2, ZNF398,
CASKIN2, GDF10, FIBCD1, SLC22A13, C1orf94, SLC35D4, CCT3, CACNB2, YEATS2, PLEKHA6, STARD9, CHST10, PSTPIP1, GPX6, TRIB3, ENO2, KIF20B, MRPL16, PLA2G7, CDK6, IL17RA, ARHGAP28, BTN3A2, ELAPOR1, ZNF334,
CD74, GSTO2, PYM1, ZNHIT3, ZNF827, C1orf87, RLF, TGFB1I1, PSMC5, CRPPA, CEP95, ERCC4, APLP1, CREB3L4, DHX8, GPSM1, CNTNAP1, GJA5, SH3PXD2B, CHURC1, STXBP5L, SMS, CDCA8, SLCO5A1, HAAO,
ILDR1, STK24, TMCC1, DTX4, PNMA2, BPHL, ZNF404, OSGEPL1, CRMP1, PTPRN2, CPLANE2, LYPD1, GRK4, AFP, NOC4L, RAB1A, GADD45A, DIAPH2, TGIF1, CCDC177, RASD1, RBM26, PET117, GYPA, RPS15,
PPARG, MDM2, KCNN4, ANOS1, SYVN1, SELPLG, PODNL1, ADAMTSL2, COTL1, GALNTL6, ALPP, PHC2, KYNU, ADAMTS3, DUSP19, NECTIN3, TCTA, RPL13, CLDND2, ADAMTSL1, TCP11, CEMIP, LAMTOR1, UBR3, ZC3H15,
MLNR, ATP12A, GRK6, NBPF19, DMRTA1, MGAT5B, CORIN, CTSH, ZG16B, SQSTM1, MOV10, CFAP70, WHRN, DBT, MEIOB, FBXO36, HEMK2, UBA7, HADHA, CAPN13, STX6, PDE8A, SEC11A, SOBP, ZBTB7C,
IQUB, ANAPC11, SAMD12, GNAQ, EPRS1, PKD1, MRPS34, FAAP20, PIM2, PXMP4, ATP2C1, SNAI3, SLC3A1, MKRN1, AKR1D1, BIN3, TRIP6, THG1L, RPS6KA4, VEZF1, ZNF214, UBN2, SLC6A6, GRIK4, COCH,
IRX2, SCD, HR, FAM163B, SGSH, C2CD4A, MYO9A, PDE6B, TLE1, KCNQ2, ARHGEF38, TAS2R41, CCDC134, ACP4, PDLIM3, NES, DIAPH1, PJA2, STKLD1, DHCR7, CPE, EXD1, TSPYL4, SEMA3B, NPPC,
BTBD17, STMN1, ZNF483, LIME1, ZFYVE16, EGFL8, ANKRD18B, S100A14, RGL2, ADAT3, NRIP1, ARL14, APLNR, EEF1AKMT2, AMZ1, GPX2, ZNF790, CAV2, HERC5, MIB1, SNX20, CLCNKB, PRC1, ZNF181, LYST,
GPT, HAUS2, CEP76, CTU2, NFIX, KISS1, SLC35B1, NLRC5, DSTN, SMARCAL1, CREG1, ST7, CCDC180, FXYD4, ETV3L, SYT5, FXYD1, MXD4, DNM2, PRKCA, CEBPZ, GRIN3B, DHX40, PACSIN3, ZMYND19,
SPTAN1, IL4R, ARRDC5, EIF4A3, TRAJ25, ARL2BP, TRIM23, UCN2, WDR93, ARHGAP19, CCDC7, GFM1, PTPN14, TIMM23, PEG10, IFNGR2, OR10P1, ERN2, VPS35L, PLCXD1, ATF7IP2, PIGS, FAM181B, IPO8, PTF1A,
PDGFB, SSNA1, PTGR1, CRIPAK, TBC1D23, CPD, ZNF280D, LDLRAP1, KLKB1, CLIC3, NAA40, PWP1, TUBE1, ART4, GRID1, FAM220A, PXT1, NUDT9, TMEM131L, CDC50A, SULT4A1, RNF139, PTPRR, CDH23, COL7A1,
CLEC3B, CELA3B, ZNF211, EVX2, EGLN2, SRGAP2, SPAG6, DPH6, RECK, TXNRD3, FIBP, ADAM22, POLD2, LMNTD2, H2AC4, DCLK2, FKBP1B, CALM1, MTHFD2L, ZNF226, SLC25A39, RPL27, RASSF7, TXNDC16, SOX18,
TNFRSF25, LURAP1, SHMT1, ABCB10, MYCBPAP, FAM229A, RSRP1, EXOSC1, CPZ, UPRT, ZFP69, ZNF528, CTTNBP2, LAGE3, NSMCE2, DNAJC22, LYVE1, YTHDC1, MARCHF10, NINJ2, PFKFB3, ZNF428, DDX1, CFB, APOL1,
KANK4, DUSP12, METTL1, WDR37, ACTA1, SF3B2, AGBL1, FAN1, RAMP2, POLDIP2, TNRC18, RTCB, AUP1, SPTB, AP2A2, TXNDC9, CHKA, INTS12, NECAP1, PYCARD, HYPK, HADHB, TSPAN3, BSX, PKN1,
VRK1, RHCG, MAVS, SH3RF1, STRN, NUP62CL, LMAN1L, EFTUD2, CGB1, TEX22, NFIB, APOBEC3B, MOB3A, PDE11A, CUTC, TRAM2, DCLRE1A, CTF1, HAO2, WIPF1, SOD1, PRPF6, LRRC71, PPT1, SOD3,
ARHGAP42, NEK6, TMEM278, ZNF277, PCDHA4, COX6C, MYH7B, COX17, MYBBP1A, PRPF39, ZDBF2, FAM20B, WRAP53, TMEM196, KCNK4, KTN1, TMEM119, ZNF667, RFWD3, MAP3K9, OBSCN, ARL5A, MAP3K4, PPP1CA, BOK,
FILIP1L, CXCL16, STMND1, NBPF26, USP42, ENTREP3, ABHD11, POLR2I, SVOP, VAMP5, GALNT6, SNPH, CLASP1, MRPS18C, HSD17B8, CIMAP1C, RAB24, POMK, THY1, SLC26A9, KRT19, MAPKAPK2, LSR, MAFF, TEKT2,
SLC2A5, TTLL3, ZNF503, SLC47A1, PUM3, MTO1, CES5A, H2BC12, GAR1, DUS3L, FBXO16, LTV1, ZFTRAF1, SKP1, AKAP12, SULF2, PHYHIPL, LCA5L, ZFP36, TMEM171, PHF24, PHACTR1, ACBD6, UBE3C, CCDC33,
CD58, TBC1D4, GPR19, FAIM, CLK4, VCP, ANKS4B, F5, NCBP1, WDFY3, NANOS3, KLHDC1, SCGB1A1, TGFBR2, RPRD1B, SLC25A18, GSE1, SYT17, CTTNBP2NL, TMEM115, LRRC4, NUDT15, USP48, ADK, SLC22A6,
PRUNE1, DMC1, GABRE, IGLV3-25, NRIP2, HS3ST4, GRK1, SMOC1, RGS5, G2E3, CD302, KCNAB3, CCDC43, BCL2L11, KLK4, PCDHGB6, LRRFIP1, PAN3, IRS1, SNAPC1, YIPF5, NKX3-2, VPS11, THAP12, AEBP1,
SEC16A, HNRNPUL1, RAI2, RND1, ZNF416, CHD4, DNAJC17, PROCR, NEK10, KLHL9, QSOX1, MSH6, DCPH1, CCSER1, ZNF511-PRAP1, FBN3, RAB7A, BTG2, H2AX, TP53I11, DUSP8, ESRP1, LIX1L, TIGD1, NBDY,
MPDU1, RNF32, RABGAP1, FITM1, TRPC6, ZMYM4, GSDME, CNOT9, ZMYND12, SCN1A, MCM9, COG5, PRR7, TTPA, PAX1, NANS, TENT5C, YTHDF2, LRRC56, REC8, VDAC1, SHANK3, LIFR, STX1B, ZMAT3,
ROR1, RPL32, BUB3, RBM12B, BLTP3A, CALR3, RNPEP, ZFX, COBL, KCNAB1, STAT5A, PCYT1B, GADL1, NISCH, NKX3-1, MYO1G, RTN4, ATP23, GLG1, TTLL9, NRXN1, ZNF704, IRS2, ZNF397, SHFL,
DIAPH3, EHD2, KIF18A, SP100, FCHO2, ERP27, LACTBL1, TCAF1, SLC6A8, RBM39, BICDL1, SNX6, TMEM130, HOXC10, PGLYRP4, IL21R, RPF2, FMO1, DERL3, WDSUB1, MYADM, PIGG, SP1, FAM78B, ZSCAN10,
ZNF774, HAMP, HOOK2, TMEM268, RYR1, IL10RB, CENPBD1P, PLCG1, GSC2, CDC6, LPAR6, RPUSD3, SMYD1, PMEPA1, CRISP3, SMCO4, NME2, TRUB2, FKSG59, ECSIT, SH3GL2, EFCAB14, RCL1, CCDC169, POLR3A,
DEDD2, NLGN4Y, GFRA3, TMC1, CYBA, ZNF362, ZNF839, THOP1, SPIN4, GPM6A, RELT, LAMC2, HDAC7, SLC46A3, RIOX2, MOGS, QTRT2, ZNF2, PATL2, KCNQ5, SIRAL1, RNF43, SCN4A, PC, C4orf36,
ZNF587B, PDXK, CDKL3, SMCHD1, EFHC2, JPT2, SETD7, CYP1B1, C1GALT1, SLC71A2, RALBP1, MAP6D1, CBS, SIRAL2, TUBB4A, YWHAG, SLC2A11, SRSF1, FAXC, TENT2, C12orf43, SCFD2, RFC2, RHBDL1, LIPC,
ZNRD2, RBM24, KDM3B, CAPNS1, UFSP1, SCRN1, SH2D2A, GFRA1, TOR1A, ANXA2R, TRIM32, ZNF138, NRIP3, ZNF175, GABARAPL1, GALNS, EFNA5, VAT1L, TRIO, CHRM4, MAP6, ZFP69B, RAET1L, TRGJP, GMNN,
ADPGK, MMD, UBE2E3, CCDC74A, LSM8, NTMT1, INO80B-WBP1, LIMS1, ECM1, SCG3, C8orf44, ARAF, RWDD4, GNAO1, N4BP2, SCN3B, UBE2L3, STIM1, KCNK9, TTC23, DEFB124, RHEX, TXNDC12, CDCA7, AP1M2,
MKS1, ETS2, SLU7, ANXA5, HEYL, MICAL1, CILP, RPL28, APPBP2, FAM178B, ARSH, CARTPT, NUTM1, KL, CRB2, IFI30, FAM169A, PFN1, GABRG1, DPY19L1, SPRYD7, CDADC1, TRIM36, DNTTIP2, PCLAF,
ZNF343, MLKL, HEG1, SOST, BMPR1A, COPS3, ANKRD6, VDAC2, DHRS4, CCT2, MYO10, MARK2, NUDT18, PSMA3, HACE1, ANTXR2, RMDN1, SLC19A3, ZNF384, SLC6A17, MYRFL, NARS1, EEF2K, SMN1, CRISPLD2,
STAU2, NKX1-1, SERPINI1, ASTE1, AP1G1, BTBD1, SLC71A1, ADGRG7, PLAA, GRWD1, LRRC34, LOXL2, MSANTD3, DLEC1, CPED1, ZFP42, HIGD2A, UBAP1, ABHD10, ADM2, ZNF625, ERCC6L, LDB3, FBXL18, MTURN,
GCLM, TRPM3, PLEKHA7, BCAS4, CLPSL2, CDCA7L, RPL23, CAMK1D, PTHLH, KLRK1, SARNP, SMTN, SHANK1, ACAA2, OPRD1, SLC60A2, STN1, ARRDC2, SMARCC1, ZNF320, MICALL2, LRPAP1, HSPH1, TRIM37, CNEP1R1,
PCYT1A, SOX9, FIGNL1, ZNF517, MAN2B2, USP24, LDLRAD2, TWIST2, ZNF672, DSC3, CFAP299, ARL9, PET100, ERGIC3, TRIM40, COL5A1, JAK1, TBC1D10C, ACP5, MBD6, FUT3, IGSF9B, SNX7, KDM6A, OTOA,
YAE1, MAPK13, ATG4D, GEMIN7, TPBGL, ZNF580, SEPTIN3, CWC25, KCNH2, TMEM116, PYY, CFAP126, OGG1, SGPP1, IMPA1, TANGO6, ANKRD53, SELENOP, XRCC4, HSF4, ATP2B2, CACNG6, KDELR3, TNNI3, PDXP,
EPHA6, HEPH, SLC2A4, OGFR, RECQL, YBX1, VAMP1, ZNF574, MPLKIP, CCND3, ZDHHC4, EMD, SUCLG1, ZNF317, PLIN1, POM121C, CENPK, EXOSC6, TOMM40L, CAMKMT, MAMDC4, MRPL49, SH2B1, OSCAR, LLGL1,
HERC1, RTL10, PRDM6, CRYGD, HSPA5, CLDN7, KLHL11, DTX3, COPA, SSPN, BCL7A, ARL3, CDHR5, DPY30, WFIKKN2, MCEE, CBR4, UTP15, LZIC, LLGL2, SCN8A, GABRB2, CIMIP5, PAIP2, ACYP1,
PML, TPMT, RGS20, CCL3, HMG20A, UFL1, SEH1L, CIROP, LTA4H, RNF2, ADAM12, GCKR, SSR4, HMGA1, SDC4, YBX3, NAP1L5, RPS4X, WDR31, CAMK4, SIAE, NT5DC3, ZNF791, LZTFL1, RAB33A,
PLCH1, HMGB3, GMIP, ATP6AP1, ACTG2, ATF3, KLF16, CSNK1D, PEX6, EPG5, SCARF2, KIF26A, GOLGA8B, ZNF229, METTL4, ANO10, FGFR2, PRKN, RBM45, SDF4, PURB, ACBD4, PDHX, STYX, TULP2,
ZNF23, SORL1, ERAL1, SEZ6, SMKR1, CREM, LYRM4, APC, ZNF526, PLEKHG7, NAA38, LIMD1, PELP1, SMC2, C9orf85, LRCH3, ERBIN, SIGLEC15, REPS1, SP9, ADAMTS7, HACD1, ZBP1, CPAP, CDX2,
EFCAB11, PNKP, CCDC68, IL12A, COL4A5, NPTXR, HBG2, PKP1, ALK, DENND4B, ARHGAP20, FCRL3, DNMBP, KBTBD11, CSRNP2, NCAN, SEPHS2, CXCR4, MT-ND6, IL13, SUGP2, GNAS, KRABD5, SYS1, WDR81,
C1orf116, RAD52, ZBTB48, ROCK2, NANP, VPS37C, ANKK1, FAIM2, OCRL, ERGIC1, HNRNPU, MBNL1, TP53TG5, SEM1, SCGN, EIF2AK4, UCP2, H3C1, HERPUD2, PAPSS1, MAP1A, RFX3, TUT7, C3, COL14A1,
XKRX, ZC3HC1, SPSB4, RSAD1, RGS1, TP63, C17orf75, SCGB3A1, CMC4, PLCB3, TMEM97, B3GALT5, OTOG, TRIL, ATXN7, KCNK1, CALHM5, CDO1, EML6, GRAMD1A, CSPP1, WDR83, IAH1, SYCP2, PRSS12,
PLD3, FOXO1, TRBJ1-6, ASAP2, CPNE2, FUZ, ATP9A, TP53INP2, FUT8, PTPN9, PPARGC1B, XPA, CARD10, MAP3K20, FOXA1, FAM187A, MEGF6, RPS6KB1, NDUFAF1, CEMIP2, CNOT10, KCTD7, TMEM145, MCM10, MFSD11,
PLXDC2, KBTBD3, SLC24A3, CLDN1, F3, TIMP4, MINDY2, IRX5, RBM42, HSD17B12, RILPL1, CHRNA7, PRR16, LRRC15, CSDC2, ZNF738, SCN5A, SIRT6, BLOC1S4, RBBP8, CCDC142, NR0B1, TMCO6, RTN4IP1, ANGPTL1,
ANO4, SLC39A6, RABGGTA, PIGO, COL16A1, FASTKD2, RORB, DCLRE1B, N4BP3, BABAM1, CABP1, EHHADH, BRIX1, DAD1, COASY, MACIR, NDST2, ACAP3, ZFYVE9, DNAI3, SHROOM2, BTG1, SMARCE1, BTNL8, TRGV5,
SRP68, ACOX3, MBOAT1, MED29, BRWD3, DUSP26, ZNF622, CCDC69, DNM1L, SCO1, TASL, CMTM7, GSTCD, TIMM44, CHMP5, OCLN, ALX1, KCNMB3, FAM111A, TIMP1, PLEKHB1, SKIDA1, RPS10, NCAPH, ACSL3,
GLIPR1L1, PTBP1, FASN, THADA, MCOLN3, AADACL4, C9orf43, KLHL29, AVL9, STAT6, NHLRC1, C19orf12, CYGB, NR1D1, WSB1, PRODH2, SNTB1, RBPMS, ADO, ZNF512B, VWC2L, PRSS51, KIAA0319, PCDH7, SULT1A2,
DLGAP5, ZNF143, CHPF2, RPS14, PMPCA, TMEM131, WDR26, RPS28, BBLN, SORT1, MIDN, RASSF8, KIAA1143, LRR1, APH1B, GNB1, LMAN1, ATF1, GRAMD1B, DCUN1D2, GM2A, CCT7, PLSCR2, NSFL1C, FAT1,
DEF8, UPB1, TNFSF13B, TDRD12, ZBTB24, CCDC112, LSM2, LRRC14, AQP7, TNRC6C, ST6GALNAC3, ANAPC10, DUXB, FBXL17, AGBL2, NLRC4, NECAB2, ZNF250, SLITRK5, GTF2F2, ZNF18, UBQLN4, TMEM63A, CCAR1, RHPN2,
SMPDL3A, ATXN2L, AP2B1, SLC46A1, GATA6, AFAP1L1, ZBTB11, CCL20, CLCN6, CLEC11A, ZNF8, TSHZ3, CELF3, TBC1D2B, ASF1B, ERC2, PFN2, LEO1, IRGC, MRPS16, CSKMT, SNX3, NCAPD3, ARMC8, ASPHD2,
LSS, LIPT2, ZFP28, CCNL2, KCNIP4, RB1CC1, EP400, DDIAS, LMNA, HTR2C, TSC2, USP51, ZRANB3, ZNF66, SRM, PPP3CA, MSRB2, AKAP10, EIF5A2, SLC30A5, ANXA13, MAP1S, H2AJ, FAM9B, TRPM6,
SNORC, ZNF610, EHF, ZNF329, SS18L2, ASRGL1, SPINK9, CDC73, SYCP2L, RING1, DEPDC1, AQP10, APEH, SLCO4A1, UBE2L5, SLC44A4, NBAS, TOGARAM1, CDR2L, FAM8A1, PIK3CB, PSTK, SNX8, DNAI2, ELF2,
CPPED1, FUBP1, GASK1B, ENPP5, LRRC42, HTR5A, UBXN1, ZNF25, ZNF660, TPM3, NYAP2, MACC1, GALK1, NIBAN3, B9D2, TMA7, STRADB, COQ9, ALG5, CD247, ZNF699, INSYN2A, IMPACT, TIAM1, TRBV18,
FZD1, HHATL, TMEM209, DYNLT5, EEIG1, TRAPPC2, HAPLN4, EFR3B, ARHGEF12, CPSF1, GPR148, SLC22A15, MIER1, MECOM, PDIA5, SLC18A3, EYS, MIS18A, TBC1D22B, SERP1, STAP1, DLG5, NPHS1, ZMPSTE24, GNS
